DISEASES Curated Gene-Disease Association Evidence Scores
Organism: Homo sapiens
Source: Harmonizome
disease gene evidence scores by manual literature curation

CHN1 (refractive error)
FGFR3, HRAS, RB1, TP53, TSC1 (urinary system cancer; An organ system cancer that is located_in the kidneys, ureteres, bladder or urethra. (Human Disease Ontology, DOID_3996))
ELANE, G6PC3, GFI1, HAX1, WAS (neutropenia)
ATG16L1, IL23R, IRGM, NOD2 (crohn's disease; An intestinal disease that involves inflammation located_in intestine. (Human Disease Ontology, DOID_8778))
TTR (transthyretin amyloidosis; An amyloidosis that is characterized by a loss of sensation in the extremities, cardiomyopathy, nephropathy, vitreous opacities, and CNS amyloidosis resulting from abnormal deposits of amyloid protein in the body's organs and tissues and has_material_basis_in autosomal dominant inheritance of mutations in the TTR gene. (Human Disease Ontology, DOID_0050638))
HBB (beta thalassemia; A thalassemia characterized by the reduced or absent synthesis of the beta globin chains of hemoglobin. (Human Disease Ontology, DOID_12241))
CORIN, EPHX1, STOX1 (pre-eclampsia; A hypertension occurring during pregnancy characterized by large amounts of protein in the urine (proteinuria) and edema, usually by the last trimester of pregnancy. (Human Disease Ontology, DOID_10591))
HBA1, HBA2 (alpha thalassemia; Alpha thalassemia is a thalassemia involving the genes HBA1and HBA2 hemoglobin genes. (Human Disease Ontology, DOID_1099))
ABCC2 (dubin-johnson syndrome; A bilirubin metabolic disorder that involves elevated levels of unconjugated bilirubin without elevation of liver alanine transaminase and aspartate transaminase enzymes as a result of the deficient ability of hepatocytes to secrete conjugated bilirubin into the bile. (Human Disease Ontology, DOID_12308))
GNS, HGSNAT, NAGLU, SGSH (mucopolysaccharidosis iii; A mucopolysaccharidosis characterized by a deficiency of the lysosomal enzyme resulting in incomplete breakdown of the heparan sulfate sugar chain. (Human Disease Ontology, DOID_12801))
PLP1 (pelizaeus-merzbacher disease; OMIM mapping confirmed by DO. [SN]. (Human Disease Ontology, DOID_3210))
VWF (von willebrand's disease; A coagulation protein disease that is a hereditary abnormality which slows the blood clotting process. It arises from a qualitative or quantitative deficiency of von Willebrand factor (vWF), a multimeric protein that is required for platelet adhesion. (Human Disease Ontology, DOID_12531))
NPC1, NPC2, SMPD1 (non-langerhans-cell histiocytosis)
COL2A1 (hypochondrogenesis; An osteochondrodysplasia that has_material_basis_in a mutation in the COL2A1 gene which affects bone growth and results_in a small body, hydrops fetalis, and abnormal ossification located_in vertebral column or located_in pelvis. The disease has_symptom enlarged abdomen. (Human Disease Ontology, DOID_0080044))
FXN (friedreich ataxia; Xref MGI. (Human Disease Ontology, DOID_12705))
SLC25A15 (ornithine translocase deficiency; An amino acid metabolic disorder that has_material_basis in deficiency of ornithine translocase resulting in the accumulation of ammonia in the blood. (Human Disease Ontology, DOID_0050720))
COL2A1, SLC26A2 (achondrogenesis; An osteochondrodysplasia that has_material_basis_in deficient endochondral ossification which results_in dwarfism, short-trunk, short-limbed, anascara, disaprportionately large cranium, and a narrow chest which leads to death in utero or during early neonatal period. (Human Disease Ontology, DOID_0080043))
CNBP, DMPK (myotonic dystrophy type 1; A myotonic disease that is characterized by progressive muscle wasting and weakness affecting the distal skeletal and smooth muscles of lower legs, hands, neck, and face along with myotonia and cataracts and has_physical_basis_in the autosomal dominant inheritance of the DMPK gene containing an expansion of a CTG trinucleotide repeat in the non-coding region. (Human Disease Ontology, DOID_11722))
ACAN, COL2A1 (ischemic bone disease; A bone disease that results_in an interruption of blood supply located_in bone. (Human Disease Ontology, DOID_0080008))
HLA-B (behcet's disease; A vasculitis that is characterized by an autoimmune mediated inflammation of the blood vessels throughout the body leading to ulcerations on the mouth and sometimes the genitals, notorious for causing hypopyon uveitis. (Human Disease Ontology, DOID_13241))
F12, SERPING1 (angioedema; condition similar to urticarai but with swelling occuring in a lower layer of the dermis as well as in the subcutis (Experimental Factor Ontology, EFO_0005532))
PAX6 (iris disease)
ABCA12, ALOX12B, ALOXE3, CYP4F22, NIPAL4, TGM1 (congenital ichthyosiform erythroderma; OMIM mapping confirmed by DO. [SN]. (Human Disease Ontology, DOID_1699))
CBS, MMADHC, MTHFR, MTR, MTRR (homocystinuria; An amino acid metabolic disorder that involves an accumulation of homocysteine in the serum and an increased excretion of homocysteine in the urine. (Human Disease Ontology, DOID_9263))
AR (hermaphroditism)
PORCN (focal dermal hypoplasia; OMIM mapping confirmed by DO. [SN]. (Human Disease Ontology, DOID_2120))
ARSA, ARSB, PSAP, SUMF1 (metachromatic leukodystrophy; A sphingolipidosis characterized by the accumulation of sulfatides in cells, especially the myelin producing cells of the nervous system. (Human Disease Ontology, DOID_10581))
HRAS (costello syndrome; OMIM mapping confirmed by DO. [SN]. (Human Disease Ontology, DOID_0050469))
NCSTN, PSEN1, PSENEN (sweat gland disease)
COL7A1 (epidermolysis bullosa dystrophica)
